ZNF85 (zinc finger protein 85)
Homo sapiens, ChEA3 tissue library, upper GI

Content: genes co-expressed with the factor in samples of this tissue

Co-expressed genes (300):
RP11-336N8.3 ZSCAN1 SINHCAFP1 RP11-288G3.3 PPIAL4F MAP6D1 PTTG2 RPS26P15 TCP11 CTD-3193K9.1 RP11-365H23.1 IGFL1 RP11-330L19.1 SNX24 RP11-454H13.1 SERPINI2 RP11-538P18.1 AC006539.2 C22orf15 RLN2 UBB NMU RPSAP12 TM7SF2 AC097523.1
CFAP161 FOXJ1 IFT70A AC008264.4 RPS20P4 RPLP2P1 MRPL34 RPL23AP57 RP13-235E23.1 ZFHX2 SLC6A4 MEF2B SLC1A2 KDM8 RBX1 PYGO2 IRX3 PNKD BNIP3P1 RSPH9 HLA-H POLD1 C3orf62 AKAP7 RP11-162A23.5
CAPSL WNT4 TMEM37 AGBL4 RP11-228G3.1 TEKT3 RPL35P5 PEMT RPL12P8 E2F2 AC127070.1 SAP30 AC002398.9 ZNF492 MNMIP1 CHST9 PRPF18 RP11-299L17.1 CA8 METTL15P1 RPL21P122 C19orf33 CLDN10 HMGB2 RPL9P28
WDR54 RP11-179H18.5 H2BC16P MPPED1 RP11-501M7.1 GRAMD1C SPAG1 RP11-144C15.2 TBC1D31 RP5-864K19.6 UPK2 RP11-187C18.3 MTND1P10 AC003006.7 SCFD2 RP11-244J10.1 CCNA1 ZNF599 ABCA13 RPL37P2 SRMP2 ZNF32 RPL12P12 RP5-994D16.12 AC016712.1
TLCD4-RWDD3 SLC25A30 RPL12P35 RP11-691N7.6 B3GAT3 DMAP1 ARL4A KRR1P1 SLC29A3 BRINP2 TMCC2 TRIM6 RPSAP74 FAM86LP ARG1 DLGAP5 MAD2L1 APOOP5 TRIM60P14 RPL34P27 NRG4 COG2 TRIM58 MTATP6P27 POP5
UMAD1 CTD-2235C13.1 PGP KCNA1 HDAC11 CEP41 HSP90AA2P RP11-654E17.2 H2BC6 TEKT2 ENDOG TSPYL5 DAOA NEK9 RPL29P14 TRNAU1AP CNBD2 PLIN5 PARS2 APOBEC2 AC004381.6 MTHFSD MED11 CA11 RUMY4
ZNF155 LYPLAL1 LAMTOR4 LHPP MPP1 DEUP1 RPSAP49 GYPA RP11-297B17.2 RNFT1 BARD1 RP11-64D22.1 KNDC1 IRAG2 UTP6 TMLHE CELA3B MTND4P35 ZPBP2 RP11-481K9.4 NEK2 RPL31P63 DPY19L1 KNTC1 TSEN2
S100P MPIG6B TRMT112P6 CTD-2545M3.6 NARF PKMP3 CHEK1 EXOSC9 ATG4C VCF1 DBF4B ZFAND6 ATP6V1H ZNF732 DDX10 STRC SLC9A6 PMS2P2 RMC1 FBXL6 RNASEL TM6SF1 CAPNS2 HEMGN RPS3AP22
MIMS2 RPS24P16 NAT16 RP11-266L9.1 HBM DLGAP1 NPPC PLAC8 SLC25A37 H4C3 AL928654.7 LIPC CPVL RP13-104F24.1 NEBL ORAI1 MED31 PIH1D1 AMY1B LGALS17A SLC4A1 POLR2L CR1L RP11-90P5.1 OPA3
ZNF433 NTRK1 GLRX5 FTH1P1 KCTD19 ASAH2B UCP2 PAX1 CDK9 RP11-490K7.1 MRPL14 UBTFL8 HMGN1P20 MLH1 LYL1 CENPC GS1-393G12.13 RP11-481K16.2 MED16 SNRPEP5 RGCC GMPR RAB2B SNRPGP15 DCDC2
RP11-697E2.6 SLC2A1 EPB42 SETD6 PIM1 ZNF18 UBE2I C11orf65 ZCCHC9 ICA1L CRIP1 RP11-57C13.5 FIRRM AL049829.1 RP11-486A14.1 RP11-583F2.1 RP11-367G18.2 KLHL17 ALAS2 PSMG1 HNRNPA1L2 ITPRID1 AHSP SELENOV RP11-452K12.6
SPATA18 RPL31P1 RHAG DYRK3 PEX39 CTD-2561J22.2 AMY1A PAFAH1B2 KIF19 AC105052.1 CARM1LP TSPAN32 DRGX ZNF829 SOX5P1 KICS2 UBTD2 CNST VMA21 JTB PCLAF TNFRSF13B RHEBP2 USP37 CENPK
